Organism: Homo sapiens
Source: miEAA, miRWalk GO mature

microRNAs (86):
hsa-let-7a-5p, hsa-let-7b-5p, hsa-let-7c-5p, hsa-let-7e-5p, hsa-miR-1-3p, hsa-miR-103a-3p, hsa-miR-10a-5p, hsa-miR-122-5p, hsa-miR-1229-3p, hsa-miR-124-3p, hsa-miR-125b-5p, hsa-miR-126-3p, hsa-miR-126-5p, hsa-miR-1296-5p, hsa-miR-138-5p, hsa-miR-141-3p, hsa-miR-142-3p, hsa-miR-145-5p, hsa-miR-146a-5p, hsa-miR-148b-3p, hsa-miR-149-5p, hsa-miR-155-5p, hsa-miR-15b-5p, hsa-miR-16-5p, hsa-miR-17-5p,
hsa-miR-183-5p, hsa-miR-186-5p, hsa-miR-18a-3p, hsa-miR-18a-5p, hsa-miR-192-5p, hsa-miR-193a-3p, hsa-miR-193b-3p, hsa-miR-194-5p, hsa-miR-196a-5p, hsa-miR-19a-3p, hsa-miR-19b-1-5p, hsa-miR-19b-3p, hsa-miR-200a-3p, hsa-miR-200b-3p, hsa-miR-200c-3p, hsa-miR-204-5p, hsa-miR-205-5p, hsa-miR-21-5p, hsa-miR-215-5p, hsa-miR-218-5p, hsa-miR-222-3p, hsa-miR-23a-3p, hsa-miR-23b-3p, hsa-miR-25-3p, hsa-miR-26a-5p,
hsa-miR-26b-5p, hsa-miR-296-3p, hsa-miR-29a-3p, hsa-miR-29b-3p, hsa-miR-29c-3p, hsa-miR-30a-5p, hsa-miR-30c-5p, hsa-mir-31, hsa-miR-31-5p, hsa-miR-32-5p, hsa-miR-320a-3p, hsa-miR-324-3p, hsa-miR-331-3p, hsa-miR-335-5p, hsa-miR-33a-5p, hsa-miR-34a-5p, hsa-miR-373-3p, hsa-miR-375-3p, hsa-miR-429, hsa-miR-455-3p, hsa-miR-484, hsa-miR-505-3p, hsa-miR-542-3p, hsa-miR-615-3p, hsa-miR-625-5p,
hsa-miR-7-5p, hsa-miR-744-5p, hsa-miR-769-5p, hsa-miR-877-3p, hsa-miR-9-3p, hsa-miR-9-5p, hsa-miR-92a-3p, hsa-miR-93-5p, hsa-miR-98-5p, hsa-miR-99a-5p, hsa-miR-99b-3p

microRNA set: GO0007229 integrin mediated signaling pathway
